microRNA set: DNAJB9
Species: Homo sapiens
Database: miEAA, NPInter mature

microRNAs (127):
- hsa-miR-520d-3p
- hsa-miR-4270
- hsa-miR-200c-3p
- hsa-miR-519a-3p
- hsa-miR-495-3p
- hsa-miR-2054
- hsa-miR-526b-3p
- hsa-miR-524-3p
- hsa-miR-1279
- hsa-miR-466
- hsa-miR-93-3p
- hsa-miR-193b-3p
- hsa-miR-4282
- hsa-miR-4500
- hsa-miR-219a-2-3p
- hsa-miR-144-3p
- hsa-miR-762
- hsa-miR-367-3p
- hsa-miR-4261
- hsa-miR-583
- hsa-miR-429
- hsa-miR-3065-3p
- hsa-miR-520h
- hsa-miR-6835-3p
- hsa-miR-4325
- hsa-miR-563
- hsa-miR-616-3p
- hsa-miR-761
- hsa-miR-141-3p
- hsa-miR-876-3p
- hsa-miR-1270
- hsa-miR-106a-3p
- hsa-miR-548q
- hsa-miR-548c-3p
- hsa-miR-138-2-3p
- hsa-miR-92a-1-5p
- hsa-miR-936
- hsa-miR-892b
- hsa-miR-509-3p
- hsa-miR-130b-3p
- hsa-miR-203a-3p
- hsa-miR-1290
- hsa-miR-507
- hsa-miR-149-3p
- hsa-miR-501-3p
- hsa-miR-570-3p
- hsa-miR-548u
- hsa-miR-302a-3p
- hsa-miR-20a-3p
- hsa-miR-369-3p
- hsa-miR-580-3p
- hsa-miR-633
- hsa-miR-183-3p
- hsa-miR-98-5p
- hsa-miR-557
- hsa-miR-647
- hsa-miR-16-2-3p
- hsa-miR-92b-3p
- hsa-miR-510-5p
- hsa-miR-4458
- hsa-miR-1229-3p
- hsa-miR-106b-3p
- hsa-miR-873-5p
- hsa-miR-448
- hsa-miR-6504-5p
- hsa-miR-1266-5p
- hsa-miR-3167
- hsa-miR-7-2-3p
- hsa-miR-4299
- hsa-miR-27b-3p
- hsa-miR-374a-3p
- hsa-miR-21-3p
- hsa-miR-29b-1-5p
- hsa-miR-377-3p
- hsa-miR-451a
- hsa-miR-25-3p
- hsa-miR-493-3p
- hsa-miR-875-3p
- hsa-miR-298
- hsa-miR-520g-3p
- hsa-miR-452-3p
- hsa-miR-214-3p
- hsa-miR-3125
- hsa-miR-498-5p
- hsa-miR-502-3p
- hsa-miR-578
- hsa-miR-3198
- hsa-miR-877-3p
- hsa-miR-4309
- hsa-miR-607
- hsa-miR-3064-5p
- hsa-miR-921
- hsa-miR-34a-3p
- hsa-miR-373-3p
- hsa-miR-3145-3p
- hsa-miR-32-3p
- hsa-miR-3135a
- hsa-miR-513a-3p
- hsa-miR-938
- hsa-miR-202-3p
- hsa-miR-519d-3p
- hsa-miR-664a-3p
- hsa-miR-137-3p
- hsa-miR-27a-3p
- hsa-miR-20b-3p
- hsa-miR-3190-5p
- hsa-miR-7-1-3p
- hsa-miR-3159
- hsa-miR-559
- hsa-miR-363-3p
- hsa-miR-195-3p
- hsa-miR-519c-3p
- hsa-miR-17-3p
- hsa-miR-541-3p
- hsa-miR-193a-3p
- hsa-miR-519b-3p
- hsa-miR-548d-3p
- hsa-miR-500a-3p
- hsa-miR-620
- hsa-miR-3156-5p
- hsa-miR-505-3p
- hsa-miR-3074-3p
- hsa-miR-548t-5p
- hsa-miR-548x-3p
- hsa-miR-200b-3p
- hsa-miR-374b-3p
- hsa-miR-155-3p
